synaptic vesicle lumen
Homo sapiens, SynGO

GO term: GO:0034592

Annotated genes (1):
- PENK (proenkephalin): PMID 8847409 (intacttissue, em, antibody)
